Organism: Homo sapiens
Source: Enrichr library PFOCR Pathways 2023
Set type: genes read from a pathway figure of a published paper
Resource: https://pfocr.wikipathways.org/

Genes (9):
ILK, IRS1, MTOR, PDK1, PTEN, RHEB, RICTOR, TSC1, TSC2

Gene set: PMC4801794 F2
Study: PMC4801794
